GO term: negative regulation of apoptotic signaling pathway
Species: Rattus norvegicus
Database: Gene Ontology annotations
Description: Any process that stops, prevents or reduces the frequency, rate or extent of apoptotic signaling pathway.
Identifier: GO:2001234
Synonyms: negative regulation of apoptotic signalling pathway
Parent terms: is a negative regulation of signal transduction; is a negative regulation of apoptotic process; is a regulation of apoptotic signaling pathway
Regulates: negatively regulates apoptotic signaling pathway
Child terms with annotated genes: negative regulation of release of cytochrome c from mitochondria (23); negative regulation of mitochondrial outer membrane permeabilization involved in apoptotic signaling pathway (13); negative regulation of apoptosome assembly (2); negative regulation of extrinsic apoptotic signaling pathway (106); negative regulation of intrinsic apoptotic signaling pathway (127)
Aspect: biological process
Evidence codes: IBA biological aspect of ancestor; IEA electronic annotation; IGI genetic interaction; IMP mutant phenotype; ISO sequence orthology; ISS sequence or structural similarity

Genes annotated directly (17):
- Asah2 (N-acylsphingosine amidohydrolase 2): involved in, ISS; ISO
- Bcl2 (BCL2, apoptosis regulator): acts upstream of or within, ISO | involved in, ISO
- Bmi1 (BMI1 proto-oncogene, polycomb ring finger): acts upstream of or within, ISO | involved in, IEA
- Csnk2a1 (casein kinase 2 alpha 1): involved in, ISS; ISO
- Cx3cr1 (C-X3-C motif chemokine receptor 1): involved in, IGI with UniProtKB:P78423 (occurs in hippocampal neuron) PMID:10869418
- Ep300 (EP300 lysine acetyltransferase): involved in, IMP PMID:22562121
- Gnai2 (G protein subunit alpha i2): involved in, IMP PMID:25633408
- Gnai3 (G protein subunit alpha i3): involved in, IMP PMID:25633408
- Grk2 (G protein-coupled receptor kinase 2): involved in, IMP PMID:23690069
- Igf1 (insulin-like growth factor 1): involved in, IEA
- LOC103692755 (polycomb group RING finger protein 2-like): involved in, IEA
- LOC134479587 (polycomb group RING finger protein 2-like): involved in, IEA
- Mdm2 (MDM2 proto-oncogene): involved in, IMP PMID:19850968
- Mir146a (microRNA 146a): acts upstream of, ISO
- Pcgf2 (polycomb group ring finger 2): acts upstream of or within, ISO | involved in, IEA
- Rb1 (RB transcriptional corepressor 1): involved in, IMP (occurs in cerebral cortex neuron) PMID:24027266
- Tmbim6 (transmembrane BAX inhibitor motif containing 6): involved in, IBA; ISO

Genes annotated directly: acts upstream of or within, ISO (24):
Ctnnb1, Psen1, Cdk11b, Hsph1, Psen2, Hspb1, Cdk11bl1, Bax, Madd, Faim2, Bmf, Pam16, Meis3, Aatf, Map3k7, Ing2, Nog, Igbp1, Tnf, Mnt, Mrtfa, Cth, Wnt4, Nanos3

Genes annotated directly: involved in, IEA; ISO (5):
- Gata4 (GATA binding protein 4)
- Mapk8ip2 (mitogen-activated protein kinase 8 interacting protein 2)
- Maz (MYC associated zinc finger protein)
- Ppef2 (protein phosphatase with EF-hand domain 2)
- Wnt16 (Wnt family member 16)

Genes annotated directly: involved in, ISO (5):
Bdnf, Cx3cl1, Mir210, Nr4a2, Qars1

Genes annotated directly: involved in, IBA (4):
Tpt1, Tpt1l1, Tpt1l2, Tpt1l3

Further genes annotated to more specific terms (217):
Ppial4d, Htt, Tmbim1, Sh3rf1, Acvr1, Rffl, Bcl2l1, Txndc12, Rela, Mir222, Park7, Fignl1, Rb1cc1, Mapk7, Mif, Stradb, Vdac2, Gstp1, Hmgb2, Akt1, Ccar2, Ngf, Nol3, Pea15, Bcl2l12,
Mir142, Map2k1, Bmp4, Tnfaip3, Sirt1, Tnfrsf22, Cd74, Tgfbr1, Ar, Ivns1abp, Siah2, Trim32, Hif1a, Bdkrb2, Gsk3b, Dab2, Clu, Atf4, Wnt1, Hdac1, Zfp385a, Herpud1, Plaur, Slc35f6, Ptpn1,
Ddias, Ddx3x, Snai1, Arrb2, Tmem14a, Gpx1, Fga, Fgg, Ybx3, Marchf7, Ppif, Serpine1, Ppef1, Mapk8ip1, Lrrk2, G2e3, Slc25a5, Gdnf, Ier3, Scg2, Ppia, AABR07001519.1, Mdm4, Fzd1, Wfs1,
Il1b, Il4, Raf1, Hells, Snai2, Pdx1, Ghitm, Mcl1, Eno1, Muc1, Creb3l1, Gclc, Map2k5, Mir221, Vegfa, Lmna, Parl, Higd1a, Prkn, Ptger2, Ripk1, Rack1, Mir17, Bag5, Ca3,
Nrg1, Stat3, Kdm6a, Brca1, Sgms1, Mir29b2, Triap1, Sgk3, Tert, Fgf10, Pf4, Sod2, Fgb, Hmgb2l2, Itgav, Syvn1, Hspa1a, Il19, Mir29b-3, Bak1, Hmox1, Peli3, Lgals3, Phip, Csf2,
Xbp1, Noc2l, Src, Dnaja1, Usp47, Epo, Cttn, Mmp9, Itga6, Trap1, Il7, Tnfrsf4, Pttg1ip, Icam1, Ckmt1, Birc6, Mir199a2, Rnf34, Sh3glb1, Cpe, Fyn, Eya1, Gfral, Faim, Mir21,
Ackr3, Mir106a, Gclm, Prdx2, Pycr1, Nfe2l2, Nme5, Nono, Ell3, Bcl2l10, Gas1, Kdm1a, Cflar, Il10, Opa1, Cd44, Yap1, Creb3, Armc10, Rps6kb1, Rrn3, Bcl2l2, Cxcl12, Acaa2, Pink1,
Sfrp2, Agap2, Hspa1b, Mir132, Hgf, Fgf2, Fcmr, Cdkn2d, Dapk1, Mfn2, Hmgb2l1, Mir133a1, Atad5, Hdac2, Fbxo7, Mir29b1, Grina, Uri1, Ctnna1, Selenos, Klf4, Ikbkg, Psme3, Arhgef2, Nrp1,
Pik3cb, Cep63, Gata1, Tmem161a, Itprip, Psmd10, Rrm2b, Bok, Col2a1, Pak5, Unc5b, Fxn, Mpv17l, Bid, Hyou1, Zmynd11, Ptgs2
